Organism: Homo sapiens
Source: Human Phenotype Ontology gene annotations

Genes with this phenotype in their diseases (2):
- DYM (dymeclin): Dyggve-Melchior-Clausen disease (ORPHA:239, occasional)
- IDH1 (isocitrate dehydrogenase (NADP(+)) 1): Metaphyseal chondromatosis with D-2-hydroxyglutaric aciduria (ORPHA:99646, occasional)

Phenotype: Broad carpal bones
Identifier: HP:0004242
Synonyms: Wide carpal bones
Parent terms: is a Large carpal bones
